Relations of Homo sapiens SNRPF in MSigDB transcription factor motif sets, through Pathway Commons

SNRPF has its expression controlled by PPARA; PPARG; RFX1.